protein methylation
Homo sapiens, Harmonizome dataset GO Biological Process Annotations 2015

The addition of a methyl group to a protein amino acid. A methyl group is derived from methane by the removal of a hydrogen atom. (Gene Ontology, GO_0006479)

Link: http://amigo.geneontology.org/amigo/term/GO:0006479
Set type: biological process

Genes (103):
- PRDM6 (PR/SET domain 6)
- FBXO11 (F-box protein 11)
- IRF4 (interferon regulatory factor 4)
- KMT2E (lysine methyltransferase 2E (inactive))
- PRMT8 (protein arginine methyltransferase 8)
- PRMT7 (protein arginine methyltransferase 7)
- BHMT (betaine--homocysteine S-methyltransferase)
- TET3 (tet methylcytosine dioxygenase 3)
- METTL21A (methyltransferase 21A, HSPA lysine)
- WDR82 (WD repeat domain 82)
- SETD6 (SET domain containing 6, protein lysine methyltransferase)
- SATB1 (SATB homeobox 1)
- BAZ2A (bromodomain adjacent to zinc finger domain 2A)
- ETFBKMT (electron transfer flavoprotein subunit beta lysine methyltransferase)
- TRMT112 (tRNA methyltransferase activator subunit 11-2)
- EHMT1 (euchromatic histone lysine methyltransferase 1)
- PRDM2 (PR/SET domain 2)
- SETDB1 (SET domain bifurcated histone lysine methyltransferase 1)
- LCMT1 (leucine carboxyl methyltransferase 1)
- ASH2L (ASH2 like, histone lysine methyltransferase complex subunit)
- PRDM7 (PR/SET domain 7)
- NTMT1 (N-terminal Xaa-Pro-Lys N-methyltransferase 1)
- PRMT9 (protein arginine methyltransferase 9)
- SNRPD3 (small nuclear ribonucleoprotein D3 polypeptide)
- EED (embryonic ectoderm development)
- RAB3B (RAB3B, member RAS oncogene family)
- KMT5C (lysine methyltransferase 5C)
- CARM1 (coactivator associated arginine methyltransferase 1)
- PRDM9 (PR/SET domain 9)
- CAMKMT (calmodulin-lysine N-methyltransferase)
- NSD3 (nuclear receptor binding SET domain protein 3)
- PRMT1 (protein arginine methyltransferase 1)
- CTCFL (CCCTC-binding factor like)
- PRMT5 (protein arginine methyltransferase 5)
- ZNF335 (zinc finger protein 335)
- NSD2 (nuclear receptor binding SET domain protein 2)
- RAB3D (RAB3D, member RAS oncogene family)
- MECP2 (methyl-CpG binding protein 2)
- WDR5 (WD repeat domain 5)
- SETMAR (SET and mariner transposase domain methyltransferase)
- METTL21C (methyltransferase 21C, AARS1 lysine)
- KMT2C (lysine methyltransferase 2C)
- SETD1A (SET domain containing 1A, histone lysine methyltransferase)
- KMT2B (lysine methyltransferase 2B)
- SMYD3 (SET and MYND domain containing 3)
- ARID4A (AT-rich interaction domain 4A)
- PRDM5 (PR/SET domain 5)
- RTF1 (RTF1 homolog, Paf1/RNA polymerase II complex component)
- ASH1L (ASH1 like histone lysine methyltransferase)
- DNAAF10 (dynein axonemal assembly factor 10)
- PRDM8 (PR/SET domain 8)
- CTR9 (CTR9 component of Paf1/RNA polymerase II complex)
- SUZ12 (SUZ12 polycomb repressive complex 2 subunit)
- KDM6A (lysine demethylase 6A)
- EZH2 (enhancer of zeste 2 polycomb repressive complex 2 subunit)
- EZH1 (enhancer of zeste 1 polycomb repressive complex 2 subunit)
- SETD2 (SET domain containing 2, histone lysine methyltransferase)
- DPY30 (dpy-30 histone methyltransferase complex regulatory subunit)
- SKIC8 (SKI8 subunit of superkiller complex)
- NSD1 (nuclear receptor binding SET domain protein 1)
- METTL18 (methyltransferase 18, RPL3 N3(tau)-histidine)
- PRMT6 (protein arginine methyltransferase 6)
- EHMT2 (euchromatic histone lysine methyltransferase 2)
- ICMT (isoprenylcysteine carboxyl methyltransferase)
- KDM3A (lysine demethylase 3A)
- RBBP5 (RB binding protein 5, histone lysine methyltransferase complex subunit)
- KMT5A (lysine methyltransferase 5A)
- TET2 (tet methylcytosine dioxygenase 2)
- SUV39H2 (SUV39H2 histone lysine methyltransferase)
- FBL (fibrillarin rRNA 2'-O-methyltransferase)
- NTMT2 (N-terminal Xaa-Pro-Lys N-methyltransferase 2)
- KMT2D (lysine methyltransferase 2D)
- CHD5 (chromodomain helicase DNA binding protein 5)
- VCPKMT (valosin containing protein lysine methyltransferase)
- RAB6A (RAB6A, member RAS oncogene family)
- PRDM14 (PR/SET domain 14)
- OGT (O-linked N-acetylglucosamine (GlcNAc) transferase)
- PCMT1 (protein-L-isoaspartate (D-aspartate) O-methyltransferase)
- CXXC1 (CXXC finger protein 1)
- MEN1 (menin 1)
- SETD7 (SET domain containing 7, histone lysine methyltransferase)
- COPRS (coordinator of PRMT5 and differentiation stimulator)
- SMYD2 (SET and MYND domain containing 2)
- BTG2 (BTG anti-proliferation factor 2)
- SETD3 (SET domain containing 3, actin N3(tau)-histidine methyltransferase)
- ARID4B (AT-rich interaction domain 4B)
- ETF1 (eukaryotic translation termination factor 1)
- EEF2KMT (eukaryotic elongation factor 2 lysine methyltransferase)
- PCMTD1 (protein-L-isoaspartate (D-aspartate) O-methyltransferase domain containing 1)
- HEMK1 (HemK methyltransferase 1, mitochondrial release factors N(5)-glutamine)
- PRMT2 (protein arginine methyltransferase 2)
- SETDB2 (SET domain bifurcated histone lysine methyltransferase 2)
- KMT5B (lysine methyltransferase 5B)
- SMYD1 (SET and MYND domain containing 1)
- SETD1B (SET domain containing 1B, histone lysine methyltransferase)
- HEMK2 (HemK methyltransferase 2, ETF1 glutamine and histone H4 lysine)
- PAXIP1 (PAX interacting protein 1)
- SUV39H1 (SUV39H1 histone lysine methyltransferase)
- PRMT3 (protein arginine methyltransferase 3)
- PCMTD2 (protein-L-isoaspartate (D-aspartate) O-methyltransferase domain containing 2)
- GSPT1 (G1 to S phase transition 1)
- DOT1L (DOT1 like histone lysine methyltransferase)
- KMT2A (lysine methyltransferase 2A)
